larval antennal segment sense organ
Drosophila melanogaster, FlyBase phenotype annotations (phenotypic class, or the anatomical structure affected)

Any larval sense organ (FBbt:00002639) that is part of some antennal segment (FBbt:00000009).

Identifier: FBbt:00002654
Parent terms: is a antennal sense organ; is a embryonic/larval head sense organ; part of larval antennal segment
Child terms with annotated genes: dorsal organ (3)

Genes whose perturbation gives this phenotype (1):
- ems (empty spiracles): ems<unspecified> (embryonic stage)

Further genes annotated to more specific terms (3):
dco, Dll, l(2)gd1
